Organism: Caenorhabditis elegans
Source: WormEnrichr library GO Molecular Function GeneRIF
Set type: genes linked to the term through PubMed papers that mention both

Genes (16):
ain-1, car-1, ced-3, ced-4, cep-1, cgh-1, dcap-1, dcs-1, emb-4, ife-3, ife-4, ifg-1, puf-8, skn-1, tcer-1, wdr-46

Set: RNA cap binding (GO:0000339)
